hsa-miR-671-5p
Homo sapiens, Harmonizome dataset TargetScan Predicted Nonconserved microRNA Targets

Link: http://www.targetscan.org/cgi-bin/targetscan/vert_70/targetscan.cgi?mirg=hsa-miR-671-5p
Set type: microRNA
Association: target gene-microRNA associations predicted using nonconserved miRNA seed sequences
Measurement: association by computational motif search

Genes (429):
SSBP1, SLC30A6, EIF5B, APC, RAB32, SELENOP, TBC1D8, CASTOR1, DAPK3, SLC6A16, ZNF853, PTDSS2, GDF2, SPTBN1, KIT, USP36, PDZK1IP1, ACBD6, ZNF22-AS1, RAG1, CTPS2, CLCN5, GOLIM4, FTSJ1, ANKRD46,
KLHL21, DDX39B, LINC02909, SLC7A1, SMCO3, ST8SIA5, MS4A8, CDK8, NXPE4, WASHC1, FAM124A, WFDC6, TRIM22, SPTBN2, KRT9, SERPINE2, SSH1, PDLIM5, TIRAP, TRIM47, SPATA31H1, KRT38, CSKMT, ALG11, TNNI3K,
FBXL22, SORBS2, FPGT-TNNI3K, CAPN3, VSNL1, SDR39U1, C1QA, DMAC2, LRRK2, SYNPR, SIDT1, TCAF2, KLF6, DUSP16, LRRN1, ADAMTSL5, EIF2B3, CDC50B, LGALS3BP, SLC46A3, EDN1, FAM177A1, EPB41L4B, LOC200726, DENND10,
EMC10, XDH, KCNS1, PKD1L2, LOC389831, RBM44, PIP4K2C, HIVEP3, INPP5K, ACY1, SARS2, THNSL2, DHX33, NDUFB5, TTLL4, ZNF649, EXD1, RPS19BP1, NFX1, ITGAM, KMT5B, MRGPRX2, RFC1, CSGALNACT1, CCDC167,
USP46, AGPAT2, ONECUT2, ZNF318, MBOAT7, ZFAND4, HPS5, CCDC86, BTG4, TMEM218, HDAC5, HAPLN3, AGK, ATP10A, TGOLN2, BTNL8, GUCA2B, CHRNA2, KLK13, MRPS16, SSX2IP, PPCDC, PBX2, CFL2, ASPRV1,
DDIT4, PTCHD1, C9orf78, EIF2B1, DNAAF8, CYP4F22, TBC1D24, SRGAP3, ARRB1, BCAP31, CHMP1A, SP5, EDEM3, CD209, DHCR24, MOBP, CYB5D1, C8orf58, PTPN20, RPL28, MRPL49, RSAD1, MYO5C, MYOM3, STK11IP,
MERTK, ZBTB5, GABRP, RHD, SCARF1, TMED10, IFITM10, TNFRSF1B, CCL19, PXDN, DCAF17, CXCL9, MED24, HMOX2, CYP2U1, SCN1B, SPMIP5, ARHGAP45, FOXL1, RPS6KA1, CERS3, SAMD12, PPP1R10, CHAF1B, STARD3,
NRN1, COA7, MOB3A, EGFR, TRIM14, PDE4C, STEAP2, ATP8B4, MPPED2, VPS26A, SLC67A2, CHST6, FGFR2, MTHFR, CCR9, BCR, AP5B1, PALM3, ABT1, TIGD6, ZNF81, GON4L, ZNF627, SLC25A23, OTUB2,
ARHGAP40, SYT9, R3HDM2, LRPAP1, MCAM, HOXB1, CYP46A1, LRP2, BHMT, STRN4, CBLN3, PER2, SGTA, PLPPR5, CWC27, FUT6, MTHFS, TTPA, HAAO, IL17RB, NRM, MAU2, WDR41, BAHD1, LRRC4B,
ST20-MTHFS, VAX1, RSPO1, ARHGEF38, PLXNB1, SEPSECS, HS3ST5, PRR11, ABRAXAS2, SHISA4, C2CD4C, RFNG, MARF1, NBEAL2, MACC1, PASD1, JADE2, HTR4, ACTR2, OR7D2, CPLX3, ICAM4, PHF21B, SUV39H2, LLGL2,
KEAP1, C14orf180, MIP, GSTM5, DLC1, CSF2RB, DBNL, CD28, TRIM21, LIN9, BRF1, MICAL3, ALG10, UBE2H, MBL2, GBP4, TMEM214, TBL2, PDZD4, ANXA6, NMUR1, ANKH, DDX21, SF1, SLC36A1,
CD163, CNOT8, FRMD6, MAPK8IP2, VPS45, C11orf58, NFKB1, AIF1L, MARK1, PSG1, NIN, PRND, HSPB6, RGS3, KCND1, PPP2R5C, SNED1, THBS1, UBE2D4, LRRC59, SLC4A1AP, MARCHF4, HIGD1A, ABHD4, PVR,
CBX2, LAIR1, RBBP5, SHC3, PRR9, TRIM67, CYP11B2, ENTPD8, OR5B12, PLCB2, ARX, ANKRD17, ADGRF2P, TMEM44, ADCY1, PAN2, ASB11, HLA-DRB4, IL17A, KIF1B, SLC17A3, PRPS1, HBEGF, SRD5A2, TRAM2,
GNPNAT1, ZNF764, BRD4, IGSF1, EP400, CDR2L, TACR1, ZNF710, CCKBR, AFM, GGA3, CDS1, MAX, ABHD10, HTR3E, ZIM2, RAB35, ODR4, TMTC2, PCNT, CEACAM5, RMDN3, CBS, CREG1, CD177,
C5orf47, ZNF189, WNT8B, GOLPH3L, TERT, EPPIN, RAB18, FBXO36, SYPL2, BMP8B, ATP11B, CHRNB2, POLE4, NQO1, HOXD1, ACO2, CASTOR3P, ZSCAN22, SEPTIN3, HLA-DRB3, PRDM11, ACVRL1, CBLB, XKR5, NGDN,
MED15, SCN5A, PIWIL1, PPP4R3B, TRUB1, CSNK2A2, PAPLN, PIH1D1, CERS6, MAL2, CFTR, PLPP6, LPAR1, KRTAP5-7, MORN4, CPNE2, IFNAR1, DPT, PSMB2, TRIM11, TMEM140, TOMM40L, UQCR10, RAD52, PRRC2B,
ACER2, XPR1, SATB2, NCKIPSD, SH3KBP1, MIR646HG, SYT3, PCDH20, PACS1, S100P, B4GALT6, SCMH1, ESS2, PDE6A, KCNG4, PAK6, PPP2R5A, CCDC146, CBARP, SHISA7, ZNF616, FADS1, ZNF185, SHPRH, KEL,
MFAP1, DOCK3, CHCHD2, CAPN15
